Organism: Homo sapiens
Source: DSigDB
Evidence: text mining of abstracts

Genes named with it (1):
- RHO (rhodopsin): PMID 23805828, 21631365, 22676067, 24709811, 21232114, 20161817

Compound: brimonidine
